Felty's syndrome
Homo sapiens, Enrichr library Rare Diseases AutoRIF Gene Lists

Set type: genes associated with a disease
Resource: https://amp.pharm.mssm.edu/geneshot/

Genes (62):
- ABO (ABO, alpha 1-3-N-acetylgalactosaminyltransferase and alpha 1-3-galactosyltransferase)
- ACR (acrosin)
- AGL (amylo-alpha-1,6-glucosidase and 4-alpha-glucanotransferase)
- ARC (activity regulated cytoskeleton associated protein)
- BAD (BCL2 associated agonist of cell death)
- BCR (BCR activator of RhoGEF and GTPase)
- BOLL (boule RNA binding protein)
- C2 (complement C2)
- C3 (complement C3)
- C4A (complement C4A (Chido/Rodgers blood group))
- C4B (complement C4B (Chido/Rodgers blood group))
- CAD (carbamoyl-phosphate synthetase 2, aspartate transcarbamylase, and dihydroorotase)
- CD19 (CD19 molecule)
- CD2 (CD2 molecule)
- CD28 (CD28 molecule)
- CD4 (CD4 molecule)
- CD5 (CD5 molecule)
- CD69 (CD69 molecule)
- CD7 (CD7 molecule)
- CEACAM5 (CEA cell adhesion molecule 5)
- CHIA (chitinase acidic)
- CIC (capicua transcriptional repressor)
- COIL (coilin)
- CRP (C-reactive protein)
- CSF3R (colony stimulating factor 3 receptor)
- DR1 (down-regulator of transcription 1)
- EPB41L1 (erythrocyte membrane protein band 4.1 like 1)
- EPB41L2 (erythrocyte membrane protein band 4.1 like 2)
- FAS (Fas cell surface death receptor)
- FCGR3B (Fc gamma receptor IIIb)
- FGF2 (fibroblast growth factor 2)
- GPI (glucose-6-phosphate isomerase)
- HLA-A (major histocompatibility complex, class I, A)
- HLA-B (major histocompatibility complex, class I, B)
- HLA-DPA1 (major histocompatibility complex, class II, DP alpha 1)
- HLA-DPB1 (major histocompatibility complex, class II, DP beta 1)
- HLA-DQA1 (major histocompatibility complex, class II, DQ alpha 1)
- HLA-DQB1 (major histocompatibility complex, class II, DQ beta 1)
- HLA-DRA (major histocompatibility complex, class II, DR alpha)
- HLA-DRB1 (major histocompatibility complex, class II, DR beta 1)
- ID3 (inhibitor of DNA binding 3)
- IL10 (interleukin 10)
- IL3 (interleukin 3)
- KIT (KIT proto-oncogene, receptor tyrosine kinase)
- KRAS (KRas proto-oncogene, GTPase)
- MAG (myelin associated glycoprotein)
- MAL (mal, T cell differentiation protein (MAL blood group))
- MARCO (macrophage receptor with collagenous structure)
- MOK (MOK protein kinase)
- MSC (musculin)
- NOTCH1 (notch receptor 1)
- PIP (prolactin induced protein)
- POLE (DNA polymerase epsilon, catalytic subunit)
- POMC (proopiomelanocortin)
- RPL35A (ribosomal protein L35a)
- RUNX1 (RUNX family transcription factor 1)
- SMS (spermine synthase)
- STAT3 (signal transducer and activator of transcription 3)
- STAT5B (signal transducer and activator of transcription 5B)
- TAP2 (transporter 2, ATP binding cassette subfamily B member)
- TF (transferrin)
- TNF (tumor necrosis factor)
